Gene set: Neutrophil Marrow CL:0000775
Species: Mus musculus
Database: Enrichr library Tabula Muris
Set type: marker genes of a cell type
Resource: https://tabula-muris.ds.czbiohub.org/

Genes (76):
Olr1, Pygl, Dram1, F5, Cpa6, Cldn1, Gca, Megf9, Tnfsf13b, Abhd5, Igsf6, Camp, Gda, Inhba, Mgst2, Sgms2, Ffar2, Pilra, C5ar1, Anxa1, Crispld2, Ankrd22, Pglyrp1, Prom1, St3gal5,
Dgat2, Adpgk, Hdc, Fpr2, Ceacam1, Mogat2, Cybb, Lcn2, Ckap4, Tex15, Ly75, Tnnt1, S100a9, Prdx5, Clec5a, Lrg1, Nhsl2, Dstn, Rhou, Actn1, Orm1, Slc40a1, Cldn15, Aldh3b1, Plbd1,
Hsd11b1, Mmp25, Gpr84, Cd300lf, S100a8, Cd177, G0s2, Alox5, Cebpe, Itgam, Chi3l1, C3, Anxa3, Olfml2b, Ltf, Golim4, Mapk13, Hp, Ncam1, Syne1, Mtus1, Abca13, Clec12a, Ppp1r42, Slco4c1,
Pram1
